Gene list: PMC7940623-41467 2021 21725 MOESM11 ESM.xlsx-Extended Data Table 9 regulons-ATF3 Extended ATF3
Species: Homo sapiens
Database: Enrichr library Rummagene transcription factors
Study: PMC7940623
Set type: gene sets mined from supplementary tables of open-access papers
Resource: https://rummagene.com/

Genes (24):
APOLD1 ATF1 ATF3 BRPF1 DRP2 DUSP14 DYNC2I2 EGR4 FOS JUN MSANTD1 NINL OPLAH PIM1 PLCD1 POLR2A PPRC1 PRKAB1 PTPRG RACGAP1 RECQL SOCS3 TBC1D25 ZBTB11
